# Noonan syndrome 11

Organism: Mus musculus
Source: Alliance of Genome Resources disease annotations
Evidence codes: IEA electronic annotation

A Noonan syndrome characterized by clinical characteristics of Noonan syndrome, varying impairment of intellectual development, and cardiac hypertrophy that has material basis in heterozygous mutation in the MRAS gene on chromosome 3q22.3.

Associated genes (1):
- Mras (muscle and microspikes RAS): implicated via orthology, IEA based on MRAS (Hsa)

Identifier: DOID:0112169
Synonyms: MRAS-RELATED CONDITION; NS11
Parent terms: is a autosomal dominant disease; is a Noonan syndrome
